# hereditary spastic paraplegia 76

Organism: Mus musculus
Source: Alliance of Genome Resources disease annotations
Evidence codes: IEA electronic annotation

A hereditary spastic paraplegia that has material basis in mutation in the CAPN1 gene on chromosome 11q13.

Associated genes (6):
- Capn1 (calpain 1): implicated via orthology, IEA based on CAPN1 (Hsa), CalpB (Dme)
- Capn11 (calpain 11): implicated via orthology, IEA based on CalpB (Dme)
- Capn12 (calpain 12): implicated via orthology, IEA based on CalpB (Dme)
- Capn2 (calpain 2): implicated via orthology, IEA based on CalpB (Dme)
- Capn3 (calpain 3): implicated via orthology, IEA based on CalpB (Dme)
- Capn8 (calpain 8): implicated via orthology, IEA based on CalpB (Dme)

Identifier: DOID:0110821
Synonyms: autosomal recessive hereditary spastic paraplegia-76; autosomal recessive spastic paraplegia 76; autosomal recessive spastic paraplegia type 76; spastic paraplegia-76; SPG76; spinocerebellar ataxia, CAPN1-related
Parent terms: is a autosomal recessive disease; is a hereditary spastic paraplegia
